Gene class: Tissue expression cluster 22: Epididymis - Mixed function
Species: Homo sapiens
Database: Human Protein Atlas

Genes (321):
PPIL4, RCN2, CER1, PHF8, EPB41L4A, HOXB8, ST7, DEFB123, C8orf44-SGK3, GANAB, HOXA7, PNMA6E, SLC50A1, GRAMD2A, KLHL8, FBXO21, ARSG, PMFBP1, ANO1, CSTF3, DEFB136, ENSG00000283201, JADE3, PRAF2, CTBS,
DYNLT1, EGR2, ZNF157, ANO3, ENSG00000259060, GULP1, HOXB4, HOXD3, DERPC, SCGB1D4, RPRD1A, CTR9, C1GALT1C1L, TBL1X, MAGEH1, RNASET2, IFT25, RRAGB, RABL2B, ERP44, NFXL1, DNAJB9, LONRF2, HDC, DOLK,
CST9L, PCCA, LMLN, AC213203.1, ARL17A, P2RX2, TMEM263, PIGB, REPS1, OR2H2, CCNB3, TFAP2B, ENSG00000275869, SLC35B3, BTG3, LRRC3C, ZSCAN1, PTRH2, ALG2, TCTN3, RNASE11, ATRAID, TXNDC12, TRAM1, NXF2B,
C17orf100, ZNF75A, ALG8, IFT74, IFT57, NUP62CL, DEFB125, SLX4IP, PEX12, USP40, RNF183, GANC, ZNF860, ZBTB20, RAB11FIP2, KIAA1210, SPACA9, SLC16A6, HFE, DAD1, CPAMD8, CRYBA4, SMYD3, WDR5B, ZNF705D,
MAP7D2, ALG14, FCGR1A, METTL21C, COL2A1, CRACDL, FAM199X, AGRP, FREM1, SPINK2, ZNF417, CDY2A, PAGE4, DNAH8, ZNF776, STXBP6, TVP23C-CDRT4, CRYBB1, PIP4K2C, PIGV, TGIF1, ZNRF3, AGA, DCAF12L1, SIRT3,
PRY, CACNA1D, SPINT3, HSP90B1, CITED1, C2orf76, TRIM5, LCMT2, NXPE2, MGAT4C, DNAJC3, TRIM66, SPATA31C2, TP53TG3F, TP53TG3D, SPG21, EPPIN-WFDC6, LEKR1, PROKR1, DNAAF10, WFDC6, FNDC3A, COPB1, C14orf119, GPX5,
SFT2D3, PDIA6, ELAC1, AK8, HEXB, TP53TG3B, NAB1, MYOCOS, GOLGA8A, DNAJC10, SPCS2, SLC66A3, EMX2, RPN1, QPCT, IFT70B, LOXHD1, ARF4, WNK3, ZNF189, TP53TG3E, SLC30A3, MAGEB3, ZNF343, TEX30,
DEFB134, ATP6V0E1, GOLGA5, SSR1, PARN, MAGEB4, TAS1R3, DYRK4, GOLGA8O, ERGIC3, BASP1, ENSG00000274175, SLC15A2, TTC3, LIPT1, UNC50, TP53TG3, HEXA, TMF1, BEX2, PRDM9, FKBP14, AGBL5, ENSG00000269095, ZNF280C,
SELENOF, ZNF528, OVCH2, PIK3C2G, TMEM50B, ERLEC1, SLC38A11, HOXB7, INTS14, SCGB2A1, WFDC10B, HOXB3, PIGP, SKIC8, STK26, BTD, ENSG00000273088, ZNF573, MAGOHB, THYN1, ZNF490, DRICH1, METTL3, BET1, TRIM33,
SMIM24, DCAF12L2, VRTN, ADCY8, RHEX, RBM11, VWDE, SCAND3, AMOT, MESD, SERTM2, TOE1, ZNF691, LCN10, PLEKHG7, TRDMT1, CBX8, ZNF770, NXF2, FMR1, GDF9, CLU, HOXD8, SCUBE2, COMMD10,
MAGT1, ZMYND8, IFITM1, SRBD1, ENSG00000273748, ENPP5, C2orf15, TDRD5, SEC23IP, HOXA2, SEC62, ZC2HC1C, HOXB9, SLC10A7, NLRP11, GFRA1, FBXO16, MTCP1, GCC2, LEMD1, PLA1A, SLC5A6, AP1S2, GPX6, LOC647264,
DEFB119, HOXB2, BSCL2, ZNF705A, FADS6, GOLGA8Q, DNAJC5G, SEC14L6, ERMAP, ROS1, ENSG00000241489, SPATS1, MYO3B, HSPA5, ZNF544, CPNE7, ATP13A4, FUCA1, MAGEA11, PNMA3, DEFB109B, AP1S3, CDK15, MARCOL, RUNDC1,
AGBL3, ABITRAM, DEFB124, RPN2, MC5R, RWDD2A, MPP2, EPPIN, ACOXL, UFM1, GLB1, TCEAL8, PDIA3, FICD, IGLV5-52, PJA1, TRAPPC3, B4GALT4, ARMCX2, BEX4, PNP
